X-linked dominant inheritance
Homo sapiens, Human Phenotype Ontology gene annotations

A mode of inheritance that is observed for dominant traits related to a gene encoded on the X chromosome. In the context of medical genetics, X-linked dominant disorders tend to manifest very severely in affected males. The severity of manifestation in females may depend on the degree of skewed X inactivation.

Identifier: HP:0001423
Synonyms: monoallelic_X_heterozygous; X-linked dominant
Parent terms: is a X-linked inheritance

Genes with this phenotype in their diseases (64):
- ACSL4 (acyl-CoA synthetase long chain family member 4): intellectual developmental disorder, X-linked 63 (OMIM:300387)
- ALAS2 (5'-aminolevulinate synthase 2): X-linked erythropoietic protoporphyria (OMIM:300752)
- AMELX (amelogenin X-linked): amelogenesis imperfecta type 1E (OMIM:301200)
- AMER1 (APC membrane recruitment protein 1): osteopathia striata with cranial sclerosis (OMIM:300373)
- ATRX (ATRX chromatin remodeler): alpha-thalassemia/impaired intellectual development syndrome, X-linked (OMIM:301040)
- BCOR (BCL6 corepressor): microphthalmia, syndromic 2 (OMIM:300166)
- CASK (calcium/calmodulin dependent serine protein kinase): anemia, nonspherocytic hemolytic, due to G6PD deficiency (OMIM:300908); syndromic X-linked intellectual disability Najm type (OMIM:300749)
- CCNQ (cyclin Q): syndactyly-telecanthus-anogenital and renal malformations syndrome (OMIM:300707)
- CDKL5 (cyclin dependent kinase like 5): developmental and epileptic encephalopathy, 2 (OMIM:300672)
- CLCN4 (Cl-/H+ antiporter 4): intellectual disability, X-linked 49 (OMIM:300114)
- COL4A3 (collagen type IV alpha 3 chain): X-linked Alport syndrome (OMIM:301050)
- COL4A4 (collagen type IV alpha 4 chain): X-linked Alport syndrome (OMIM:301050)
- COL4A5 (collagen type IV alpha 5 chain): X-linked Alport syndrome (OMIM:301050)
- COX7B (cytochrome c oxidase subunit 7B): linear skin defects with multiple congenital anomalies 1 (OMIM:309801); linear skin defects with multiple congenital anomalies 2 (OMIM:300887)
- DDX3X (DEAD-box helicase 3 X-linked): intellectual disability, X-linked 102 (OMIM:300958)
- DIAPH2 (diaphanous related formin 2): premature ovarian failure 2A (OMIM:300511)
- DKC1 (dyskerin pseudouridine synthase 1): Cataracts, Hearing Impairment, Nephrotic Syndrome, and Enterocolitis 1 (OMIM:301108)
- EBP (EBP cholestenol delta-isomerase): X-linked chondrodysplasia punctata 2 (OMIM:302960)
- EDA (ectodysplasin A): tooth agenesis, selective, X-linked, 1 (OMIM:313500)
- EFNB1 (ephrin B1): craniofrontonasal syndrome (OMIM:304110)
- FHL1 (four and a half LIM domains 1): myopathy, reducing body, X-linked, early-onset, severe (OMIM:300717); X-Linked Scapuloperoneal Muscular Dystrophy (OMIM:300695)
- FLNA (filamin A): terminal osseous dysplasia-pigmentary defects syndrome (OMIM:300244); heterotopia, periventricular, X-linked dominant (OMIM:300049); otopalatodigital syndrome type 2 (OMIM:304120); 2 more
- FMR1 (fragile X messenger ribonucleoprotein 1): fragile X-associated tremor/ataxia syndrome (OMIM:300623); fragile X syndrome (OMIM:300624)
- G6PD (glucose-6-phosphate dehydrogenase): anemia, nonspherocytic hemolytic, due to G6PD deficiency (OMIM:300908)
- GDI1 (GDP dissociation inhibitor 1): intellectual developmental disorder, X-linked 41 (OMIM:300849)
- GJB1 (gap junction protein beta 1): Charcot-Marie-Tooth disease X-linked dominant 1 (OMIM:302800)
- GPR101 (G protein-coupled receptor 101): Chromosome Xq26.3 Duplication Syndrome (OMIM:300942)
- HCCS (holocytochrome c synthase): linear skin defects with multiple congenital anomalies 1 (OMIM:309801)
- HDAC6 (histone deacetylase 6): X-linked dominant chondrodysplasia, Chassaing-Lacombe type (OMIM:300863)
- HDAC8 (histone deacetylase 8): Cornelia de Lange syndrome 5 (OMIM:300882)
- HNRNPH2 (heterogeneous nuclear ribonucleoprotein H2): intellectual developmental disorder, X-linked, syndromic, Bain type (OMIM:300986)
- HSD17B10 (hydroxysteroid 17-beta dehydrogenase 10): HSD10 mitochondrial disease (OMIM:300438)
- IKBKG (inhibitor of nuclear factor kappa B kinase regulatory subunit gamma): incontinentia pigmenti (OMIM:308300)
- IQSEC2 (IQ motif and Sec7 domain ArfGEF 2): intellectual developmental disorder, X-linked 1 (OMIM:309530)
- KDM6A (lysine demethylase 6A): Kabuki syndrome 2 (OMIM:300867)
- LAMP2 (lysosome associated membrane protein 2): Danon disease (OMIM:300257)
- MECP2 (methyl-CpG binding protein 2): Rett syndrome (OMIM:312750)
- MED12 (mediator complex subunit 12): cholestasis-pigmentary retinopathy-cleft palate syndrome (OMIM:301068)
- MSL3 (MSL complex subunit 3): Basilicata-Akhtar syndrome (OMIM:301032)
- NAA10 (N-alpha-acetyltransferase 10, NatA catalytic subunit): Ogden syndrome (OMIM:300855)
- NDUFB11 (NADH:ubiquinone oxidoreductase subunit B11): linear skin defects with multiple congenital anomalies 1 (OMIM:309801); linear skin defects with multiple congenital anomalies 3 (OMIM:300952)
- NEXMIF (neurite extension and migration factor): X-linked intellectual disability, Cantagrel type (OMIM:300912)
- NHS (NHS actin remodeling regulator): Nance-Horan syndrome (OMIM:302350)
- NSDHL (NAD(P) dependent 3-beta-hydroxysteroid dehydrogenase NSDHL): CHILD syndrome (OMIM:308050)
- OFD1 (OFD1 centriole and centriolar satellite protein): orofaciodigital syndrome I (OMIM:311200)
- PDHA1 (pyruvate dehydrogenase E1 subunit alpha 1): pyruvate dehydrogenase E1-alpha deficiency (OMIM:312170)
- PDK3 (pyruvate dehydrogenase kinase 3): Charcot-Marie-Tooth disease X-linked dominant 6 (OMIM:300905)
- PHEX (phosphate regulating endopeptidase X-linked): X-linked dominant hypophosphatemic rickets (OMIM:307800)
- PORCN (porcupine O-acyltransferase): focal dermal hypoplasia (OMIM:305600)
- RNF113A (ring finger protein 113A): trichothiodystrophy 5, nonphotosensitive (OMIM:300953)
- RPS6KA3 (ribosomal protein S6 kinase A3): intellectual developmental disorder, X-linked 19 (OMIM:300844); Coffin-Lowry syndrome (OMIM:303600)
- SLC35A2 (solute carrier family 35 member A2): SLC35A2-congenital disorder of glycosylation (OMIM:300896)
- SLC9A6 (solute carrier family 9 member A6): X-linked female-restricted neurodegenerative disorder with Parkinsonism and cognitive impairment (OMIM:301142)
- SMC1A (structural maintenance of chromosomes 1A): Cornelia de Lange syndrome 2 (OMIM:300590); developmental and epileptic encephalopathy, 85, with or without midline brain defects (OMIM:301044)
- SMPX (small muscle protein X-linked): hearing loss, X-linked 4 (OMIM:300066)
- SRY (sex determining region Y): 46,XX sex reversal 1 (OMIM:400045)
- SYN1 (synapsin I): epilepsy, X-linked 1, with variable learning disabilities and behavior disorders (OMIM:300491)
- TCEAL1 (transcription elongation factor A like 1): neurodevelopmental disorder with gait disturbance, dysmorphic facies, and behavioral abnormalities, X-linked (OMIM:301094)
- TLR7 (toll like receptor 7): systemic lupus erythematosus 17 (OMIM:301080)
- UBQLN2 (ubiquilin 2): amyotrophic lateral sclerosis type 15 (OMIM:300857)
- USP9X (ubiquitin specific peptidase 9 X-linked): intellectual developmental disorder, X-linked 99, syndromic, female-restricted (OMIM:300968)
- WDR45 (WD repeat domain 45): neurodegeneration with brain iron accumulation 5 (OMIM:300894)
- ZC4H2 (zinc finger C4H2-type containing): Wieacker-Wolff syndrome, female-restricted (OMIM:301041)
- ZMYM3 (zinc finger MYM-type containing 3): intellectual developmental disorder, X-linked 112 (OMIM:301111)
